Organism: Arabidopsis thaliana
Source: Gene Ontology annotations
Aspect: biological process
Evidence codes: IDA direct assay

Genes annotated directly (1):
- SBP1: acts upstream of or within, IDA PMID:19710230

GO term: cellular response to selenium ion
Any process that results in a change in state or activity of a cell (in terms of movement, secretion, enzyme production, gene expression, etc.) as a result of a stimulus from selenium ion.
Identifier: GO:0071291
Parent terms: is a response to selenium ion; is a cellular response to metal ion
